Organism: Homo sapiens
Source: Harmonizome dataset GeneSigDB Published Gene Signatures
Set type: PubMedID
Association: gene-PubMedID associations by PubMedID of publication reporting gene signature
Measurement: association by data aggregation

Genes (191):
AKR7A3, HNF4A, ARSL, DHCR7, NR1H2, ALDH1A1, PTGIS, CETP, ALDH9A1, NR4A3, ESRRB, LDHA, ARSA, SHBG, NR2F6, HADHB, PTCH2, PPARGC1A, NR3C1, FNTA, LBR, RARA, NCOA1, AKR1A1, CYP24A1,
EBP, ALDH1B1, LOX, HSD17B12, DHH, NSDHL, ARSD, WHR1, CYP39A1, ABCB1, GMEB1, ANGPTL4, TRPM5, NRIP1, HSD17B7, VDR, NR4A1, THRB, NR0B2, ABCB4, TRPM1, NR1H4, RARG, STS, ABCG5,
NFKB1, CYP26B1, NR2E3, HSPA4, PPARG, PMVK, HPGD, STAR, NR5A2, RORC, HSD3B1, MSMO1, SULT2B1, LHCGR, NFKBIB, MVD, RXRA, PPARD, IHH, PGRMC2, SOCS1, SCP2, HMGCS1, HNF4G, SQLE,
ACAT1, GMEB2, NR1I2, ESR1, HMGCR, TRIM13, OSBP2, EEF1A1, RORA, NR5A1, RARB, ARSF, ALDH4A1, PLTP, ESRRA, IL6, LCAT, IL1B, AKR1D1, SHH, TNF, NR4A2, HHIP, CRHR1, STARD3,
HSD17B2, BCL2, HMGCS2, TP53, CYP8B1, CDKN1C, NR1H3, UGT2B7, NR1I3, NFATC1, TM7SF2, ALDH3A1, GGPS1, CCN2, HSD17B6, NR2C1, PTGES3, MMP1, CRHR2, SOAT1, IDI1, SREBF2, RXRG, TNXB, COMT,
AKR1C1, NCOA4, PGRMC1, CYP7B1, HSD17B1, LIPA, LSS, HSP90AA1, NR2C2, CYP17A1, OSBP, ABCG1, FDFT1, FDPS, NCOA2, VLDLR, MED1, CYP11A1, MT2A, COL11A2, HSD3B2, CYP4F2, HSD17B4, CYP27A1, RORB,
LDLR, HSP90AB1, AKR1C3, NR1D1, NRBP1, NR0B1, CYP11B2, BAG1, CYP27B1, TSPO, SELE, MTOR, ARSB, AR, NR2E1, NQO2, FDXR, NR2F1, PTCH1, THRA, AKR1C4, NFKBIL1, ALDH1A3, NCOR2, GNRH1,
PGR, PTGS2, ABCG8, NFKBIA, ALDH2, ALDH3A2, HSD11B1, MBTPS1, NR3C2, NFKB2, TSC22D3, AKR7A2, TRPM2, SULT1A2, ACAT2, ESR2

Gene list: 15525570-SuppTable1
Study: PMID:15525570
Link: http://genesigdb.org/genesigdb/signaturedetail.jsp?signatureId=15525570-SuppTable1
